# synaptonemal complex

Organism: Danio rerio
Source: Gene Ontology annotations
Aspect: cellular component
Evidence codes: IBA biological aspect of ancestor; IEA electronic annotation

A proteinaceous scaffold found between homologous chromosomes during meiosis. It consists of 2 lateral elements and a central element, all running parallel to each other. Transverse filaments connect the lateral elements to the central element.

Genes annotated directly (4):
- hormad1 (HORMA domain containing 1): is active in, IBA
- rnf212 (ring finger protein 212): located in, IEA
- si:ch211-199g17.9 (si:ch211-199g17.9): located in, IEA
- sycp1 (synaptonemal complex protein 1): located in, IEA

Further genes annotated to more specific terms (1):
- mei4 (meiosis-specific, MEI4 homolog (S. cerevisiae))

Identifier: GO:0000795
Parent terms: is a synaptonemal structure
Child terms with annotated genes: lateral element (1); central element (1); transverse filament (1)
